# positive regulation of dendrite extension

Organism: Rattus norvegicus
Source: Gene Ontology annotations
Aspect: biological process
Evidence codes: IEA electronic annotation; IMP mutant phenotype; ISO sequence orthology; ISS sequence or structural similarity

Any process that activates or increases the frequency, rate or extent of dendrite extension.

Genes annotated directly (14):
- Dock4 (dedicator of cytokinesis 4): involved in, IMP PMID:23720743
- Picalm (phosphatidylinositol binding clathrin assembly protein): involved in, IMP PMID:18842885
- Hnrnpk (heterogeneous nuclear ribonucleoprotein K): involved in, IMP PMID:24990929
- Plaa (phospholipase A2, activating protein): involved in, ISS; IEA; ISO
- Slc23a2 (solute carrier family 23 member 2): involved in, IMP PMID:27085842
- Mecp2 (methyl CpG binding protein 2): involved in, IMP PMID:19442733
- Cacng7 (calcium voltage-gated channel auxiliary subunit gamma 7): involved in, IMP PMID:21610096
- Sh3glb1 (SH3 domain -containing GRB2-like endophilin B1): involved in, IMP PMID:18768694
- Reg1a (regenerating family member 1 alpha): involved in, IMP PMID:22158612
- Mir222 (microRNA 222): involved in, IMP PMID:23028614
- Rnf157 (ring finger protein 157): involved in, IMP (occurs in cerebellar granule cell; occurs in hippocampal neuron) PMID:25342469
- Cxcr4 (C-X-C motif chemokine receptor 4): involved in, IMP PMID:28104461
- Afdn (afadin, adherens junction formation factor): involved in, IMP PMID:22948147
- Wnt5a (Wnt family member 5A): involved in, IMP PMID:25424568

Genes annotated directly: involved in, ISO (9):
Cpne5 Itsn2 Rims1 Rims2 Syt17 Syt2 Syt3 Syt4 Unc13a

Genes annotated directly: involved in, IEA; ISO (8):
- Cpne6 (copine 6)
- Cpne9 (copine family member 9)
- Mul1 (mitochondrial E3 ubiquitin protein ligase 1)
- Nedd4l (NEDD4 like E3 ubiquitin protein ligase)
- Prkn (parkin RBR E3 ubiquitin protein ligase)
- Rasal1 (RAS protein activator like 1)
- Smurf1 (SMAD specific E3 ubiquitin protein ligase 1)
- Syt1 (synaptotagmin 1)

Identifier: GO:1903861
Synonyms: up regulation of dendrite extension; up-regulation of dendrite extension; upregulation of dendrite extension
Parent terms: is a positive regulation of cell growth; is a positive regulation of developmental growth; is a regulation of dendrite extension
Regulates: positively regulates dendrite extension
